Organism: Arabidopsis thaliana
Source: Plant Cistrome DAP-seq (O'Malley et al. 2016) (part 3 of 3)
Assay: DAP-seq on native, methylated leaf genomic DNA
Peaks: 27249
Target rule: peak summit from 1,000 bp upstream to 200 bp downstream of the gene start

Genes with a peak near their start, continued:
PSL4, AT5G43420, SEX1, ADR1-L1, AGP4, AT1G06860, AT5G53588, AT1G22110, F3H, AT5G44910, AT4G23860, AT1G26610, AT2G46192, AT5G12280, AT3G51450, AT4G00290, LPAT2, AT3G01060, RCE1, AT5G56350, AT5G57010, AT5G58595, AT5G54620, CP1, DJ1B,
AXR1, AT3G19200, AT1G69760, NRT1:2, PAL1, AT1G17330, AT5G24080, AT5G48480, BGLU22, AT2G18140, AT1G70020, FIB, AT5G45440, AT1G24420, AT2G19260, AT1G67450, NHD2, AT2G35310, AT5G06560, DET1, AT1G15620, AT2G15950, AT3G59620, HB5, UGT74B1,
AT5G55055, GSTU26, AT3G27210, AT3G43340, AT2G24880, HCAR, AT4G03100, AT5G41100, AT5G56890, AT2G10931, AT1G07700, AT1G51200, AT2G13623, AT5G60150, AT1G48490, AT5G56400, AT3G29075, ABCG8, RAB6A, AT3G52950, AT1G63295, AT1G43010, ABCB11, AT5G50880, GRF6,
AT3G49551, RMA3, AT5G63280, AT1G70150, AT3G61118, AT2G24870, AT4G27890, MYB120, PPa2, AT3G26760, AT5G49380, AT4G15460, PUB15, SPS2F, AT1G61097, AT4G31330, AT1G23680, AT2G43535, GRXC2, AT4G32105, AT2G33830, AT1G67190, AT1G71450, AT5G43150, AT4G19370,
AT3G32960, AT5G36002, AT5G55550, LCR46, AT4G32920, AT1G74360, ISU1, AT1G69360, ROF1, AT2G46230, TTL3, CPK31, AT2G46540, AT4G14270, AT1G76728, PK3, AT2G03320, AT1G72460, AT1G09230, AT3G05327, AT4G14810, AT1G72730, AT1G68935, AT4G18530, GH9B9,
AT3G03852, AT5G54320, AT5G51410, AT5G05965, AT4G32240, ASY1, ARR11, AT1G75810, AT5G18040, AT5G18250, KT5, AT2G04865, AT4G18205, AT3G13940, BGLU14, AT5G41330, AT1G11170, bHLH34, AT3G07840, AT2G42660, AT5G43066, CML43, emb2410, AT5G04020, AT2G19420,
ALDH12A1, NRT1.8, SAUR36, scpl44, AT5G16610, AT5G03406, PAO1, AT2G27660, MAML-4, AT5G40810, AT4G25433, AT4G30090, AT5G56390, AT1G23170, AT3G25810, IDD5, AT5G65040, UMAMIT44, AT2G25200, ZIFL2, AT4G39830, AT5G03020, AT1G66060, AT3G47380, AT3G26510,
ACS11, AT2G36350, AT1G78170, AT1G02600, AT1G48530, AT4G36460, AT2G26730, AT2G30190, RKF1, AT5G01140, NIT4, AT3G17261, UBC2, ABCC3, AT4G13780, AT5G41320, AT4G18870, AT5G25850, VAL3, AT2G19802, AT1G24440, AT2G34480, PANK2, AT1G29370, VAMP713,
ATM1, AT2G33390, AT2G32360, AT3G46700, PATL1, APRR4, AT4G13790, AT1G67680, AT1G64710, AT1G76440, AT1G53282, AT2G22821, AT1G21520, MYBR1, ULP1D, AT2G33620, GASA5, RK2, AT4G34780, AT2G31100, AT5G04780, PLA2-ALPHA, AT3G63090, AT3G05640, AT3G18840,
AT4G32295, AT2G26600, AT3G11850, AT4G08850, AT3G26460, AT3G02930, AT4G12360, WRKY18, AT3G46470, ARF4, AT3G50900, AT2G36030, HMA4, AT1G62610, AT1G15600, AT3G60510, AT4G18310, AT5G44973, AT4G18000, AT5G02430, AT1G11940, AT4G12170, AT1G33420, UVR8, AT5G40290,
AT1G09920, CAF2, WRKY47, WIT2, AT5G65920, GDPD2, AT5G52380, DGR2, AT5G54150, MYB62, AT3G43240, AT2G43600, AT5G11930, AT4G39795, AT5G55970, AT1G80040, SMT2, DREB2B, NPY4, SP1L5, AT4G28930, AT5G61890, AT5G40900, AT1G64355, PRT1,
SMZ, HVA22E, PTAC17, AT4G16540, TTN7, GA2OX2, AT3G59923, MPK16, SIZ1, AT2G01422, AT1G73770, CPK29, AT3G56080, AT5G50010, AT5G37210, EMB1241, RGXT3, AT4G31875, MSH5, AT3G58430, AT1G12180, IMPL2, AT1G32190, CSP41A, YUC10,
AT5G20370, AT3G56891, CHX15, AT1G52870, AT3G06970, AT3G55573, AT2G45990, MST1, CYP81D5, AT5G03480, UPS1, AT5G47390, SRF4, ILL5, AT5G36000, EDM2, AT4G25225, AT2G20835, CHX21, AT3G11780, BRG1, AT3G15720, AT1G23610, AT4G08555, AT1G06070,
AT1G22140, AT2G25770, CIPK4, ISU2, LCR53, MLO3, AT2G42490, AT2G17860, AT4G18900, AT2G36724, SHP1, XYP1, GLU1, GPX6, AT1G09640, AT4G15420, RABC2b, ATG8D, ML5, AT1G49570, AT5G57345, MIR776, MIR395a, KAT2, MYB54,
RBL7, SWEET14, AT4G02630, AT5G27340, CSLD2, TXND9, AT3G54290, AT2G28080, AL6, AT2G37470, FLA7, DAG1, sks4, AT2G41330, MEA, FBD1, AT3G11860, AT3G24513, AT1G09245, AT1G72010, AT5G19170, MIR853, AT4G27740, PIRL3, MIOX5,
APRL4, AT2G24030, CAT1, AT5G20852, AT3G59180, ACT4, NAC105, AT4G12410, AT3G44070, RABG3A, AUF2, AT3G44235, AT1G13130, AT3G48950, AT3G23770, AT4G31630, AT3G49300, GSL05, AT5G44250, QUA3, NRPB4, LCR72, AT2G19980, AT1G61540, AT3G20800,
AT4G34920, FAMT, BGLU46, HPR3, AT1G44085, DCL4, AT1G21835, CYCH;1, CRK2, AT3G24040, CHX16, MYB36, TRO, AT1G29520, PHT3;2, AT4G12680, AT4G30670, XTH4, RUS6, AT1G33490, AT2G44430, AT1G52347, AT2G37585, BGLU9, AT4G08380,
SESA1, ABCB3, ADH1, AT3G10195, AT4G17360, AT4G40085, IRE1-1, AT5G03030, WAKL6, GLR2.2, AT5G44290, HB32, AT2G43320, XBAT35, AT3G59940, AT3G27180, AT3G47590, AT1G59880, AT2G25980, AT5G42000, CHX26, AT3G54580, LCR81, AT5G65500, AT5G55400,
AT1G19400, LCR31, EXO70F1, CYP83B1, NF-YC4, BSK2, MAKR5, AT4G22820, AT5G48050, AT4G39420, ACD1-LIKE, AT5G08505, AT2G31215, CDKE;1, AT5G66558, BUD2, NG1, AT2G02590, AT5G16453, GER3, SAG24, AT3G04855, RPS18C, CYP71B38, AT5G54520,
AT5G35480, AT1G28190, AT1G15590, AT2G20725, RCI2A, SCPL34, AT3G58580, AT1G06149, AT1G07690, FDH, AT4G26130, AT4G19050, LCR38, AT3G56930, GL22, AT5G38620, AT5G65600, AT2G36410, AT2G35580, AT1G04480, SEP3, AT2G32110, CKS1, AT1G79640, AT1G48010,
AT5G57230, CYCB1;4, AT1G44940, AT3G13226, AT1G15060, RSH3, HEMG2, AT5G35300, AT5G49600, CXE13, MES18, AT2G11522, AT5G56745, RALFL25, AT2G16220, AT4G10910, AT4G15740, PERK11, SAG29, AT2G25800, AT1G26250, AT2G04930, RHA3B, EXT6, AT4G08740,
AT2G40008, AT5G23575, CYTC-2, PORB, AT4G31050, PUM1, AT5G42690, GDU5, CNGC3, PI4K GAMMA 7, AT3G19274, AT2G21235, NRT1.7, FHL, SBE2.2, AT4G24780, AT4G08035, ERF104, AT3G05910, AT2G22345, AT5G35970, AT1G60590, AT4G08875, AT2G02680, AT3G18680,
AT1G52618, LAC3, AT5G53880, AT5G41720, G2484-1, AT1G62240, ALF5, DRP4C, AT1G53610, AT5G42320, AT2G38550, AT1G30920, POP2, AT1G52320, AT1G50340, AT2G23790, AT1G60505, AT1G42980, AT2G42460, AT5G43930, CDT1A, AT2G46580, VND7, AT1G76480, RHD4,
ZDS, AT1G31690, AT5G26260, AT5G48680, PP2AA3, PDE331, LCD1, AT1G26940, RSH2, AT3G16712, PROT1, AT3G25270, AT2G43960, AT5G22580, GH3.17, GAUT10, CYP97A3, AT1G28306, AT2G39630, EMB1895, ML1, AT3G59310, MLO1, AT4G12070, AT1G06690,
GLL22, AT3G13030, AT2G45412, AT4G19112, AT5G18500, AT3G48970, AT5G24180, FMO1, AT3G27880, AT3G50120, AT3G27290, IQD1, AT4G08780, AT4G29070, AT1G19650, TMT2, AT4G25280, AT2G22200, AT1G62880, AT1G08910, PTR5, AT3G01880, AT5G21940, LZF1, MIR160c,
LRL2, AT3G58760, TRB1, AT5G57565, HVA22G, AT4G26670, MSL9, AT5G41300, Prx37, AT3G58110, MPK5, GUN5, CRR7, AT5G23405, VRN1, AT5G35610, AT3G05741, ATL8, PPD1, PTAC15, AT3G43722, AT2G25482, ERD6, AT3G28540, AT1G70110,
AT2G24480, PCR1, AT5G08770, AT5G41130, AT4G27090, OPT8, AT1G73750, SAC8, WRKY53, PBL1, LBD32, CYP71A25, arpc2b, GPT, ARSK1, AT1G60000, CYCD2;1, EDA34, AT5G27967, AT1G75280, AT2G09970, AT5G01790, GGH3, TTL, AT2G16880,
AT1G80831, AT3G17340, IRX15, AT4G08640, AT2G22420, AT5G43770, DET2, FMO GS-OX4, AT5G44820, EXT12, AT1G56610, MUS81, ALPHA-SNAP1, AT3G23450, PUM17, AT2G36730, AT3G14360, SARD1, AT1G63600, PP2-B15, AT1G31670, AT5G58620, AT2G17525, RS31a, AT1G56385,
AT5G56190, AT4G10112, AT3G13820, AT5G42050, AT5G41050, AT5G66080, AGL53, AT1G68390, AT3G59500, AT2G25560, MYB30, AT2G02490, AT1G29100, AT2G38350, AT4G15165, EMB2816, AT3G21338, AT2G39920, AT3G25600, PLDALPHA3, AT4G16563, AAE2, ZAT6, AT1G61750, AT3G07730,
AT5G25310, ACR4, AT5G51960, AT5G59130, TLP-3, AT5G46040, AT3G17140, AT5G03204, RD28, AT3G50010, PLS, AT1G63560, AT1G68920, CRF12, AT5G54300, MIOX1, AT4G31620, AT1G78010, IDH1, AT1G35537, POLD4, CWLP, RMR1, HCF152, AT5G12400,
SPL15, AT1G25422, CH1, AT3G28925, AT3G22710, AT3G30320, DYL1, PIN1AT, ROPGEF1, AT3G60700, LEA14, TIC40, MYB105, AT1G71000, AT5G37473, NAS3, ADF1, AT3G11130, NHO1, AT5G13500, AT4G13505, HIPP21, AT3G56130, PROPEP6, AT5G57080,
HSF3, AT3G44140, PAB8, AT1G06700, AT4G18380, TPPC, AT3G49890, IREG2, AT1G75388, RPN13, PLL5, AT3G22142, UXS1, JAZ10, BAS1, AT5G11460, AT1G43900, AT3G11370, UBP15, VIN3, AT2G19870, AT2G14110, AT2G28120, ERF110, MYB51,
LEA7, AT1G07135, AT2G22905, AT4G34272, AT2G41060, AT1G19160, AT5G01880, AT5G08230, AT5G41450, AT1G75650, BRG2, PTR1, ABF1, NAC058, BIK1, AT3G15110, AT5G25425, AT3G51250, AT2G28680, STH, AT2G28010, AT2G06555, AT5G01365, BBX13, AT5G58840,
AT5G22080, AT4G04925, TCP17, UAH, SDRB, AT3G09405, SRO2, AT5G22990, CSTF77, AT3G05430, AT1G32290, AT2G36325, G3Pp1, DREB19, AT1G07050, AT1G11145, AT2G01820, AT1G02270, PP2-A7, AT4G18080, AT2G22060, AT1G56080, AT5G45630, AT1G57770, CPSRP54,
ATSAC1, AT3G13175, AT5G53486, AT4G39190, AT4G12100, AT1G08315, HMG1, EXO70G1, AT5G07940, AT1G17145, AT5G50940, AT3G61720, UBC14, AT1G72070, AT4G03160, SNI1, AT5G33355, AT5G63952, AT3G10240, SPPL2, AT3G22910, AT2G24470, AT1G15757, EXPA24, AT5G14370,
BON3, AT3G51650, OBP2, AT3G44050, J11, FIB4, AT5G03500, AT5G19729, PP2-A15, XT2, AT4G21260, EML3, GUS3, AT3G10770, RUXF, AT1G24570, AT3G16010, AT3G44710, AT5G04810, HAM3, MSS1, AT1G44770, DPMS2, AT5G35170, CNX2,
AT5G26150, AK-HSDH II, AT4G15720, DEAR2, AT3G56770, AT2G38304, AT1G44780, RLP27, AT1G78995, RHB1A, AT5G65960, AT5G43560, AT2G16005, AT1G70200, AtPOT1a, AT1G48560, AT3G10190, AT1G52860, AT4G05071, PLC2, AT1G27240, AT5G62360, AT4G17718, AT1G70650, AT4G40070,
PHO1, TPR5, MIRO2, AT4G35820, AT1G33870, AT3G45050, AT3G33530, NAPRT2, AT2G22720, AT5G62560, AT2G01250, AT4G10520, AT1G54217, AT2G35382, ALN, AT5G42530, AT3G43930, AT1G66870, RBCS3B, AT5G48060, AT5G36290, WRKY25, AT3G55677, AT4G19925, AT3G53250,
EMB3006, MSRB5, AT1G51610, AT4G31280, AT4G10360, AT5G23035, BPS3, AT5G01860, AT5G27820, AGP22, CYP71B12, AT5G44286, AT3G09035, AT1G77910, Tic20-V, CIPK20, AT5G39980, AT3G05730, AT2G40910, LUL1, AT3G59230, AT2G43860, AT2G38905, AT1G01830, GH9C2,
AT3G21371, LAC6, HSBP, AT2G22180, AT4G01170, AT4G04730, AT2G46060, RR24, GATA5, AT5G64850, AT2G43880, AT4G11213, DECOY, AT3G27425, AT2G07760, RABA6a, maMYB, AT2G17723, ABF4, AT1G32690, CB5-D, CEP1, AT2G38250, XTH20, AT2G02498,
AT1G62045, GLP9, AT3G06455, AT3G17230, AT1G32780, CYP718, CYP94B3, SIP1;2, GLTP3, AT4G23970, AT3G05050, AT2G24250, WNK8, AT1G04770, AT5G44080, AT1G71810, AT2G29310, FD3, AT3G60150, PYL6, AT3G20365, AT1G74680, KNAT3, PP7, AT2G15930,
PIN7, AT1G67400, AT4G11040, SUS1, LBD16, RPAC43, HAT2, AT3G54970, AT1G02710, AT1G54095, AT1G20990, AT5G52690, AT5G62340, AT3G17950, LOS2, AT1G54880, AT1G26090, AT4G26230, AT2G24410, AT5G59080, AT1G31319, MURE, AT4G10200, NTH2, AT5G20190,
APS4, AT3G51700, GolS4, DRB2, AT4G36430, AT3G09250, CRCK2, AT5G14550, AT5G02860, NHX8, MHX, AT2G22122, SWEET4, MES17, AT3G43750, AT5G01280, AT1G77930, AT5G03230, AT5G22160, AT2G34123, CER3, AT1G34575, CDKB1;2, MYB93, IDD2,
AT4G25790, AT1G35461, AT5G14360, AT1G35210, AT4G00420, AT5G37860, AT1G30280, AT1G65950, RLP47, AT2G17920, AT5G36100, PLA2-BETA, AT4G12220, PAB3, AT2G23120, AT1G51550, AT1G49650, AT2G15340, AT4G12065, AT2G02515, AT5G66580, TAAC, MGT3, AT5G14880, ASL1,
BSK9, AT4G17150, AT3G63210, AT5G18430, VPS34, AT3G11500, AT4G03811, AT5G48420, AT4G30380, PUB39, EXGT-A3, FLA17, PLAT2, UTR1, AT4G03600, AT5G59770, AT5G16230, AT1G62975, AT4G37220, AT2G25185, AT1G31530, ALDH2B4, AT4G22560, AT1G53180, SLG1,
SEC15B, GRF9, ERF53, GUT2, AT5G66053, MYB110, PGL34, AT4G02733, HA2, AT5G35698, RH36, AT4G24820, AT1G11630, LFY, XTH2, AT4G03740, GPAT9, AT5G55508, MTO2, LPR1, AT4G08039, AT2G10557, PSRP5, GUS1, SPC98,
AT1G69790, CRN, RLP42, COBL2, AT5G38350, TRB2, AT3G15440, AT5G16070, AT1G78400, AT5G27606, SBT5.4, CYB-1, AT1G45403, NF-YA10, AT1G67325, AT2G43890, AT3G05746, AT2G28590, AT5G38260, AT1G19460, WRKY55, WRKY26, GDH3, AT3G02065, AT4G32375,
AT2G35736, GL3, SUS5, STP4, AT1G51210, AT3G51950, RD21A, AT5G35930, AT1G61190, AT3G26922, AT2G24285, AT5G46320, AT1G31935, LDL2, AT2G28770, AT1G08035, AT3G28490, Fes1B, AT5G57670, AT5G08240, ROPGEF3, AT5G55750, AT2G47280, UBC12, AT5G48140,
AGL91, PDLP4, AT4G32990, AT2G31480, AT3G04721, AT2G29790, TGA3, AT3G12900, WRKY61, AT5G49410, AT1G11210, AT1G50160, IGPD, AT1G09660, AT5G64090, AT4G13650, AT2G02880, AT5G58400, AT5G61820, TLP10, AT5G41590, AT1G55260, VAMP721, PLC4, MUR3,
MET1, AT5G14790, SPDS3, AT4G13730, AT5G41690, AT5G22555, AT4G24070, SDH4, AT4G21970, AT1G75460, AT4G15080, AGD5, AT5G23100, AT4G18720, MIR160a, AT5G61450, HSD3, SEN2, AT3G51010, AT5G52390, J3, CYP71B11, PLPB, GN, AT5G38520,
AT5G44900, AT4G03610, AT2G47410, AT4G20210, AT1G49290, PPCK2, AT5G27889, GA2, TMT1, AT4G27560, AT5G45275, AGL23, AT5G49610, HCF243, AT3G02120, AT1G01300, SUVH5, LSH1, AT2G22145, ACS, AT5G45760, scpl48, AT2G47850, CRY1, AAO3,
PP2-B2, AT1G13160, AT4G24410, AT1G10280, PIS2, AT5G06450, AT2G28150, AT1G66310, RR10, AT1G51930, AT1G64020, AT2G03470, AT3G09830, GH3.4, VTC4, AT3G27831, AT2G22440, AT3G50230, CYTC6A, AT2G01600, AT2G30450, SWN, GT13, AT1G74610, DEL2,
scpl28, AT5G02530, AT3G59490, MEE69, AT5G04885, ENODL4, AT5G66740, AT1G47485, AT4G02541, AT4G08345, AT1G26320, AT1G52140, AT3G04640, AT3G26240, AT3G14240, AT3G12710, OST1, AT5G10695, HTB9, AT5G24100, AT5G17730, AT5G10800, AT4G29110, AT1G43140, AT1G17310,
FC1, PIFI, AT5G44590, AT1G58390, AT1G63280, ASPG1, ARD1, SULTR3;5, emb1796, WNK7, CKX2, AT3G47840, AT1G28305, BBM, AT4G22520, AT1G07650, CSLG3, AT4G14905, MSL2, BSK11, MYB96, CYP77A9, AT1G56230, NHL3, PYL13,
AT5G53990, AT5G47050, bZIP58, ARF1A1C, AT1G72570, AT2G38510, AT3G12965, AT1G58055, AT5G19630, AT1G06470, AT5G28740, ANX2, AT1G20070, AT2G35250, AT5G02420, QWRF7, OFP5, CYP86C1, AT3G10185, AT1G56300, PDE337, ABCG3, OPR3, NdhU, AT5G65300,
AT1G27090, AT1G50350, AT5G59760, AT3G59710, GLE1, AT2G19650, SYP31, LYC, AUG7, AT3G24490, AT5G03400, FBA8, AT1G18810, AT1G19310, ALY4, ACP3, AT3G27906, AT1G23700, AT1G67330, AT3G45093, AT3G12040, CEV1, AT3G51120, AT2G03913, BSL3,
AT4G09500, AT1G30710, NHL8, WOX14, WRKY14, AT5G65687, AT3G29385, AT5G39090, AT1G58070, AT4G19550, HSP1, AT1G01390, MDP40, AT1G76140, ACR12, APT3, SPO11-2, IOS1, TRM26, AT3G50590, AT3G45530, UMAMIT2, AT1G09470, AT1G04990, AT5G41510,
AT1G29480, LCR29, DHS2, AT1G49960, AT1G56680, CLT3, AT1G63660, PUM6, REV, AT3G03350, AT4G05494, AT2G24580, AT1G23600, AT4G27620, AT1G72270, MIR395c, AT3G47543, AT1G44790, AT1G34270, AVP1, AT1G27220, AT3G23260, AT5G14090, RD19, CKX4,
UBP1A, NRPB3, AT1G19960, AT3G16190, AT3G61260, AT1G64820, AT1G54640, CBF1, ENT1, EXLB1, AT1G71695, AT2G37200, WOL, AT2G17845, AT3G09032, AT4G11540, UGT73C1, AT3G61390, AT1G31335, AT1G17500, AT1G31710, AT2G46550, MIR156e, AT5G49665, AT5G35405,
AT5G41430, AT4G10810, CYP702A1, AT3G51265, AT5G07040, TPS2, IRE, AT5G63990, AT4G18840, PUP11, AT5G03890, AT5G12270, CRF5, AT4G33940, AT5G53480, AT1G76190, AT1G16500, PGM, AT1G17450, PRS, AT5G66070, AT2G32710, LDL3, AT1G12990, AT4G08520,
ELF4, BME3, PERK6, AT3G22961, AT5G45660, GOX1, AT2G36540, AT2G37610, RABA5a, AT5G21105, TPS3, AT2G12400, AT2G16460, ACHT3, AT4G11270, AT4G22160, AT1G60060, AAR3, AT4G33810, RXF12, AT5G57130, AT3G21950, ATHAL3B, AT3G25680, AT3G15536,
AT2G24950, VEP1, AT1G06100, LCR11, LpxB, RR22, ARV2, AT5G52020, AT2G37420, AT3G11070, VIP5, ASA2, AT3G20230, BPM6, AT5G64870, AT4G00700, AT2G14390, ATPK7, AT5G63700, AT5G51390, OXS3, AT2G24350, FYPP1, AT2G01680, AT2G15610,
AT5G65910, AT5G03330, AT2G24420, AT3G06590, AT1G12672, AT1G45332, AT5G63710, AT5G27730, PSD, AT3G42550, AT5G30520, AT5G51845, WRKY29, DGK2, CFM3B, AT3G60286, GRP20, AT3G20870, AT4G28770, AT3G19360, SIP2, AT4G28790, AT2G43210, AT1G49460, CLE14,
MYA2, AT5G07625, AT2G43540, AT4G22214, AT3G03000, AT1G34200, AT1G77200, AT1G05980, AT1G44890, AT4G35610, ACOS5, AT2G26790, IDL2, AT5G18130, MYB14, SBE2.1, AT1G66290, AT4G29654, ESC, SRS8, AT5G32619, AT1G74330, AT2G21430, NRT2:1, AT1G52191,
AT4G31480, PIRL8, AT4G24480, AT3G60180, Tudor1, AT2G14835, COPT3, MYB22, AT1G12070, AT2G28360, AT1G74460, SCRL12, AT5G66675, AT5G64110, FTSZ2-2, AT3G11460, RTFL16, AT4G02830, LRX2, AT4G08406, AT3G01190, AT3G61080, iqd15, AT2G24945, CLE22,
AT2G44820, AT2G18245, AT3G29410, YUC1, ENODL9, AT2G46780, MTM2, SDG11, AT5G24650, AT1G75640, AT5G12420, MCM5, MGT9, AT4G35170, AT5G35100, PME44, AT5G65220, AT1G76450, AT3G50170, AT5G20970, AT2G45730, AT4G02660, RGL3, AT5G21280, ECIP1,
AT5G19830, AT3G21380, AT4G08869, AT5G19340, SPA1, STY1, AT4G23080, AT2G27500, AT2G22942, MED19A, AT2G18180, AT5G06830, LCR43, SCA3, AT3G58030, AT5G53900, AT5G45850, AT3G16180, IQD28, AT3G21910, AT3G10540, AT2G40230, HB-2, ACR9, CRF7,
AT1G09500, AT3G23960, DG1, AT3G02840, AT3G45525, AT5G29807, CLE12, AT4G19480, WLIM2b, AT1G32030, AT3G10200, FTRA1, AT3G23955, AT2G39130, AT2G04500, AT5G56940, AT1G75050, AT5G46310, AT5G03837, VAP27-2, AT1G35617, AT1G36622, CAM4, J8, AT4G17085,
AT5G48460, RALFL13, AT4G24330, 4CL3, AT3G54750, YSL1, CPK4, AT1G02670, VTE5, AT1G04330, SPS1F, AT1G18850, INV-E, AT4G28397, MAPKKK21, SFGH, AT1G11320, WUS, AT2G04925, XIP1, AT2G41410, LCR84, AT3G56140, RABG3d, RLP54,
AT3G60980, AT3G48860, PAP10, AT1G70390, IM, NPU, AT3G06660, AT1G28700, emb1220, AT5G22700, AT4G03113, SK41, AT5G03580, AT1G60830, CRF3, AT5G63070, AT3G10310, AT5G52140, AT4G16141, VGT1, SNAP33, AT5G13880, EME1B, AT3G55550, AT3G59020,
DIM1B, AT3G21680, BIP1, AT4G34270, AT5G42146, AT2G33490, ZYP1a, HINT4, AHL19, bZIP19, CYP705A22, RIC3, AT1G58410, AT4G13370, AT1G03700, GLY3, CIPK1, IQD5, AT1G21670, SFR2, LCR56, TCL2, COL5, NPGR2, AT3G49710,
EXO70H2, AT5G02950, AT4G28840, HA3, COX19-2, AT4G10730, AT3G13130, TBL22, ALDH6B2, MPK18, MYB84, AT1G22000, AT1G73980, AGC1.7, AT5G67488, AT5G42223, AT5G07490, AT5G48500, CYP71B20, HAC5, AT1G54460, AT4G10080, PKT3, GH9B12, ACR1,
GONST5, AT2G03938, AT2G22955, GDU7, AT4G01040, AT1G43667, AT2G32630, MPK4, AT5G53010, FEI2, MAPR2, AT1G35830, RAD51, Y14, AT4G05091, PUB26, INT3, IQD22, AT4G29905, SRS3, AT2G32190, AT3G53980, AT5G12960, OEP16-1, GSTU7,
AT4G14230, AT2G20463, AT5G23350, AOC2, AT2G19572, AT3G06980, AT1G29660, PPOX, AT1G60760, AT1G76720, AT1G21550, AT5G37310, AT4G03200, AT5G53920, KCS5, AT2G07020, SCRL9, RWA1, AT1G72900, AT5G03220, ARF23, AT3G07522, AT1G49450, AT5G58005, TMT3,
AT1G71480, AT3G15111, ARF16, AT3G46680, AT3G04360, WRKY56, HSP23.6-MITO, AT3G53365, AT2G13895, AT5G63960, GCN2, AT3G48180, AT3G30845, PELPK1, CHL, AT1G68980, RBL3, AT3G58290, AT4G09012, AT1G61910, AT3G15480, LBD10, KCS21, AT5G50000, AT1G04790,
AT1G54410, AT5G61670, EMB2759, AT2G16595, AT1G08890, AT5G41740, AT1G26380, AT4G30040, AT4G37445, AT3G13880, UCN, AT2G12900, XND1, AT5G08520, AT5G49780, AT4G12760, SUVH1, SCRL20, AT4G31410, AT5G17840, AT1G70180, AT1G74010, NAC099, CCR2, P4H2,
ORP2B, CYP705A27, AT5G27490, AT1G50620, PHS1, MIR396a, AT1G35430, AT1G69090, AT2G04360, PHOT1, MIR779, AT3G25715, AT2G17590, GR-RBP2, AT5G06030, AT4G18660, BRH1, AT1G27040, AT4G00170, SGP2, WRKY7, AT4G37530, AT4G08580, AT2G13350, AT5G60940,
SDHAF2, FUC95A, AT5MAT, AT2G43445, AT5G25270, AT5G44562, PDE135, AT1G50470, AT3G54680, AGL50, AT3G15490, AT5G55056, AT5G65207, AT5G06480, UGT85A5, AT5G61040, AT2G24600, AT3G50695, AT3G20030, CDC27a, AT1G79420, EMB2777, AT2G24693, AT3G58050, SBH2,
AT3G24065, AT4G34180, TTN5, MLP329, FER, PIL2, AT2G44760, CPK21, AT1G79300, WRKY67, AT2G33280, AT3G60050, AT5G46560, AT2G22750, AT1G60340, HSF A4A, AT4G18520, AT5G58420, AT2G28020, ACO1, ABCG20, HS1, BASS2, AT3G14595, NTT1,
AT1G11785, AT5G57650, GATA27, HMGB2, AT2G21700, ERS2, AT5G39640, RPN10, AT5G66710, GSTF2, PLDEPSILON, AT5G46840, AT5G15700, AT1G14460, AT1G67780, AT2G21465, AT1G43770, BLH3, PRXCB, AT4G14720, ABCG31, AT2G03560, PCFS4, RCD1, AT2G12475,
AT5G46430, AT4G13490, SYP121, AT1G20940, LEA18, AT1G79620, AT2G35384, AT2G46493, MMZ1, AT1G54950, AT1G51990, AT3G58080, AT5G17233, AT5G62627, AT5G40270, AT4G16560, AT4G19390, SK9, AT3G27930, AT2G23390, AT1G53039, AT4G13100, PHT4;6, PPR2, AT2G10020,
EXPA16, AT1G64130, AT5G23160, BRL1, ATB' ALPHA, AT5G56365, FYD, AT3G01860, AGP31, AT5G43530, AT3G43880, ATL63, COR47, AT5G38750, AT3G13000, AT5G08460, AT3G04840, AT1G19370, AT4G13580, UBC25, HDA2, TAT7, THO5, PNC2, AUG6,
TEL2, AT5G51580, AT5G17350, NAI2, AT1G21810, AT1G66900, AT2G01913, AT4G28240, AT1G26410, GEX2, AT3G45800, AT4G29200, COW1, CAO, OMT1, MIR777, AT2G45685, AT4G27480, AT3G60060, AT3G59170, AT4G40020, EXL4, AT5G46520, AT4G21950, MLO6,
BIR6, AT1G30800, AT4G27050, MMD1, SK13, AT3G08910, Hop1, AT2G47390, AT1G67460, AT1G44180, CYP89A6, AGP24, PRA1.H, SEC1B, AT5G58020, AT4G11590, AT4G05630, AT2G30460, GATA26, AT3G18410, ROC5, AT1G23530, AT5G16340, AT4G15765, AT1G48745,
BZO2H3, NUDT8, AT1G23140, NRPD2A, AT5G37470, PDX2, AT3G18900, SHA1, AT1G75190, RUB1, SLAH4, AT4G24420, SYP21, MIPS2, GUN4, AT5G25820, AT3G51325, AT5G63230, PPI2, NRPB6B, CDKB1;1, AAC1, AT3G06770, AT4G29250, AT2G27240,
AT2G44400, NRT2.7, RAC6, AT2G42425, AT2G32970, PUX4, LHCA2, CRY2, LSH3, PAP25, CID3, EMB3111, AT2G37370, AT3G01960, AT1G49140, DDF1, AT1G74830, AT3G14170, AT1G53340, ABCG42, HSFA2, GPX1, AT1G02620, APG8A, DEX1,
AT2G42350, OZF2, TIM17-2, AT5G18220, AT5G13590, Cand7, CHUP1, PRF1, AT1G15125, RRG, AT1G60680, AT1G72110, AT3G02890, AT3G55640, GTR1, nPAP, AGP9, PWD, CYP81F3, SERK1, ESL1, AT4G08691, AT2G10975, SDH2-3, AT5G03660,
ORG4, AT4G12490, UNE15, AT3G58540, CYCT1;2, RTFL9, ROPGEF14, AT1G50060, AT5G05830, RbcX1, AT2G42140, AT1G77160, LTI78, APD1, AT2G24130, AT2G14290, AT4G04077, AT5G52730, AT4G32330, MES1, AT5G36190, AT4G39270, KUP9, CSLC12, RKP,
AT2G40815, FUR1, ChiC, AT5G12070, AT5G01170, ABCG2, AT3G19030, NUDX27, AT5G62576, AT3G42160, AT5G38810, AT5G27530, PDC2, AT5G59662, CRK19, AT1G14010, AT1G57540, AT5G01800, DHAR2, AT5G41810, AT2G29370, AT2G29180, LCR9, AT4G05060, AT3G26470,
AT1G20890, AT4G00920, AT3G28321, BSK6, AT1G10770, ANK1, MIR169j, AT4G11970, KAC1, AT5G37530, AT2G43500, AT2G14692, AT1G65907, AT1G56520, CRK37, AT3G52230, AT1G64470, AT1G17360, AT2G03937, GLUR2, AT2G34300, AT5G42460, MYB78, FAS2, EMB2016,
AT3G26130, AT5G38510, AT5G18037, AT5G50350, LARP1c, AT3G05080, BCE2, AT4G26385, AT1G11640, AT1G49180, LOX6, RFL1, AT3G27320, XRN3, AT3G48490, AFR, SUMM2, AT2G32280, WLIM1, AT4G16080, AT1G33760, AT1G30730, AT1G76954, TED6, AT2G37480,
WCRKC1, AT3G28715, XYLT, AT3G13594, TIP5;1, AT5G35910, MBF1B, RHS8, AT1G76510, AT3G17155, AT-P4H-1, BGAL14, DGK3, RPB5C, AT1G48950, AT4G23340, AT4G06676, SOT12, HB-12, AGL102, BSK5, AT1G61730, AT5G26290, AT1G20240, AT3G62350,
UBC17, AT3G62540, AT1G27660, RAC2, SPI, AT5G04550, AT1G28304, FTRA2, AT3G50764, AT4G32290, AT1G73630, OFP17, AT3G61035, RLP23, AT2G02410, AT3G58590, AT3G54550, GulLO5, HSD2, AT4G28815, AT5G46650, AT4G13970, AT1G72220, AT1G55430, AT4G01880,
AT1G12663, AT1G29640, AT1G54775, RTFL17, GulLO4, AT2G14045, XERO1, AT5G35688, PTAC9, FT, AT2G05830, AT5G17270, AT2G28540, AT3G43840, AT3G46920, KLCR3, AT3G16432, AT1G09176, FBH4, AT2G22340, IPT3, AT1G78070, SEC6, AT1G28590, CYP704A2,
TUA5, AT2G18370, AT5G07135, AT5G03930, CSLA02, AT4G20006, GLTP2, AT3G24093, TAFII15, AT2G30300, CPK27, PRK2A, AMR1, AT5G22200, MIR169n, OSM34, ADT5, GTE4, ANNAT7, AT5G14850, AT2G18670, AT3G25011, AT1G75880, AT3G11630, AT5G56368,
AT4G26990, AT4G26910, AT3G17450, AT2G18320, ZFP2, AT1G62010, Plsp2A, SLP2, AT2G37140, ACI1, AT2G20920, AT4G11911, CYP705A32, AT3G50040, AT1G73325, SBT3.5, AT5G24370, AT1G79630, PDF1.2c, AT3G27800, AT3G15380, AT1G70780, AT2G19850, FAD5, ACA10,
GA20OX3, AT5G48590, ML4, HOS3-1, CYC3B, AT3G54400, AT1G17285, AT1G72340, AT4G20220, AT2G18890, AT3G19520, TEX1, AT2G20100, AT3G03940, AT2G37440, AT1G61490, AGAL1, AT4G17713, SCL21, EMB3137, ZFP4, AT5G22460, PDCB5, PSAD-1, AT1G44030,
AT4G29120, AT4G19970, DiT2.2, AT1G43610, AT1G13755, AT1G73602, PLA2A, CDR1, SCPL9, AT1G80510, LPPbeta, AT1G62770, AT5G59360, AT5G35960, H2AXA, HYD1, AT5G59020, AT1G71460, AT1G29180, AT1G56400, AT5G45120, SVR1, AT4G23885, AT3G24670, SGS3,
AT2G25480, AT2G02610, AT2G19582, AT5G66530, ARF13, AT1G29160, APR1, PTR6, NBR1, SPT42, TLP5, XTH28, EMB2786, DEG4, AT5G07090, CZF1, AT3G45670, AT5G39580, AT1G13360, SAUL1, SUMO2, AT1G13930, PI, AT2G28870, AT5G27950,
SHM7, CYP89A5, AT3G47295, AT1G64150, AT4G18450, AT1G76360, MT1C, AT5G50910, SAUR22, AT1G48540, AT3G14540, AT1G32360, AT1G07460, AT4G21870, AT1G34844, BOP2, OTP81, AT5G38340, AT3G01270, LHCB4.3, RAN4, AGL66, AT3G18060, MIR780, AT2G14760,
AT3G27120, AT3G19010, AT4G35840, PLC9, AT-HSFA5, OTP51, FAH1, AT4G32190, AT5G05210, AT3G22570, AT2G33950, CYP702A2, AT5G44375, BG5, GK-1, AT3G45630, AT2G26940, AT3G11920, AT5G18780, AT4G19200, AT1G73760, AT5G02640, EXL7, AT5G58830, AT3G25290,
AT1G24220, Cpn60beta2, AT5G59190, TAF11, MEE13, AT3G01930, ACC2, AT5G48595, AT4G32790, AT3G55020, AT4G01760, CYP702A6, SHB1, CYP81D2, MIR395b, NRP1, AT3G11740, EXPA5, AT5G23180, FK, TET11, AT5G12236, AT3G51057, MYB68, AT2G04790,
AT1G11660, ZPR3, AT1G66930, SCRL18, AT1G48990, SGP1, AT5G44283, PERK8, AT4G13050, PAPP2C, UPL1, AT2G04480, AT5G38310, AT4G00390, GPAT2, AT5G42350, AT5G44710, SDG4, AT5G50360, MAPKKK15, STT3B, AT3G62080, NF-YC7, AT2G31010, AT5G23027,
CRF2, AT3G12410, AT2G21560, AT5G16486, AT1G63580, AT3G60300, AT3G55410, AT1G11620, NOGC1, AT2G28490, HSC70-1, AT1G10690, EDA21, AT1G63205, AT1G21830, AT5G17630, CID6, AT5G48320, GIK, GH9B11, AT1G16750, AT5G45840, AT2G34030, ATFP8, AT2G27430,
RAB7A, AT1G17830, AT1G14260, AT3G09160, ABCG10, AT3G13662, LSU2, AT5G26360, AT4G26225, AT1G31550, GAMMA-VPE, AT5G39581, CYP705A25, FER4, ADF3, AT5G52530, AT2G21570, AT5G54870, AT4G33985, NET1C, AT5G50310, AT4G31250, MPK7, CHX27, AT3G12320,
AT1G47610, AT2G05410, SCRL10, AT2G13542, RIP5, AT5G63480, DPBF2, AT5G19710, AT4G00090, AT3G11720, AT5G01750, AT4G33620, ERMO2, ABF2, AT1G61890, AT2G29150, AT5G61110, BOR1, AT4G04580, AT5G42840, CYP96A10, AT3G27910, AT1G59833, AT2G03000, MBD12,
APL, AT1G72890, AT2G18196, AT4G10480, AT3G50940, AT1G55690, AT3G23750, FRB1, COPT2, ER, AT5G59490, AT2G04100, AT1G31310, XYL4, AT3G59570, AT2G43660, ABCD1, AT3G06390, AT2G32130, AT1G24600, UGT84A3, AT4G17940, AT5G11570, AT1G30845, AT1G68580,
TBL32, SPS2, AT2G16580, AT4G13840, UBQ1, BRU6, AT5G15710, AT3G44150, HCF153, AT5G19720, PHT4;3, AT1G60900, GATA9, RTFL10, IMD1, PnsL4, CPNIFS, AT5G57400, SOB5, AT1G30016, PP2-A5, AT1G36150, AT5G65166, IPT2, PUB14,
AT5G06270, AT3G13580, AT5G43540, XIH, NTF2A, AT2G18720, AT2G31220, AT2G47500, CCB3, AT1G35183, PUP2, AIB, AT5G15010, MYB39, YUC2, AT5G67290, AT5G07670, ERD7, LHCB2.1, AT1G16950, AT4G26940, CB5-E, AT5G56530, AT1G02030, AT1G25472,
MEI1, FQR1, CAT3, AT2G44530, OFP9, AT1G10140, MLO15, EXO70H5, DXPS1, ACD11, AT3G03440, DEG8, AT1G66450, AT1G61350, AT4G08400, AT3G12290, AT4G16105, MAG2, AT1G47940, AT3G56320, AT2G27900, AT3G45620, TPPF, AAK6, RR21,
AT1G28307, AT2G01330, AT5G01020, AT3G55190, ELF4-L4, AT2G17960, CES101, AT1G04660, AT3G29034, AT1G32600, AT5G37474, AT5G66650, AT1G04670, HCF106, GLR3.4, ABCI11, AT5G51780, AT1G21680, LHT2, STO, CNGC19, AT2G28220, AT4G13400, RLP25, PAB2,
LAC12, AT4G31408, AT5G40410, AT2G06040, AT4G25660, AT1G31990, SCL30, AT2G29628, AT1G70770, SUMO3, AT5G60650, SCRL4, AT3G20590, AT5G16680, AT2G20595, AT2G41810, SIRB, IPS1, AT1G35035, RIN2, AT1G26460, AT1G26290, AT3G01310, GSR 1, AT1G45163,
AT3G29050, AT5G39490, AT5G54000, LDOX, DEG7, AT1G69825, AT4G37700, AGL57, AT4G16960, DWA1, AT3G24750, PDF1.4, BGAL1, AT3G44935, AT3G23910, HCC1, ACHT5, AT4G22770, AT3G46240, AGL83, PNT1, AT1G47980, AT4G18680, BCA4, AT4G12750,
AT5G15780, AT2G46910, DWF4, RAB8C, ACD32.1, AT3G57750, AT1G01320, LCR1, AT3G07460, AT1G51790, AT1G54420, AT5G54420, AT2G41170, AT4G14260, AT1G02952, BGLU42, AT1G13390, AT1G09730, TRM4, AT1G32280, AT1G02300, AT1G60580, AT1G19740, AT1G19900, ZIP8,
BZIP27, AT1G02150

Regulon: AT3G10113 binding targets
Family: MYBrelated
Product: Homeodomain-like superfamily protein
GEO sample: GSM1925493
